Epithelial cell, Epithelium, Nasopharyngeal Cancer
Homo sapiens, CellMarker 2.0

Cell Ontology: CL:0000066
Papers: CircARHGAP12 promotes nasopharyngeal carcinoma migration and invasion via ezrin-mediated cytoskeletal remodeling. Cancer letters 2020 (PMID 32931883)
Tissue: Epithelium
Condition: Nasopharyngeal Cancer

Marker genes (2):
- CDH1 (cadherin 1): experiment (PMID 32931883)
- TJP1 (tight junction protein 1): reported as ZO-1; experiment (PMID 32931883)
